Organism: Sus scrofa
Source: Gene Ontology annotations
Aspect: biological process
Evidence codes: IEA electronic annotation

Genes annotated directly (1):
- KIF3B (kinesin family member 3B): involved in, IEA

GO term: opsin transport
The directed movement of an opsin (a G protein-coupled receptor of photoreceptor cells) into, out of or within a cell, or between cells, or within a multicellular organism by means of some agent such as a transporter or pore.
Identifier: GO:0036372
Parent terms: is a protein transport
